Organism: Homo sapiens
Source: Enrichr library Rummagene signatures
Set type: gene sets mined from supplementary tables of open-access papers
Resource: https://rummagene.com/

Labelled down (510):
SCUBE3 PRKD1 AK3 KCNK6 EHD1 CD248 LAMB2 PLPP3 CA1 SERPINB2 SRXN1 FLNC TFPI CYP1B1 NFIC GAS1 HACD1 LMOD1 GADD45A NR1H2 ANKRD2 ELANE VEGFC SH2D4A GSTO2
HSPB2 SLC25A4 GLIPR1 SH3BGRL3 TGM2 FSTL1 LAYN ALDH4A1 BMERB1 FADS3 EBF3 SLC38A5 NAV1 LHPP PIGQ DAG1 PTGIS MAPK3 SIPA1L1 HAGH TNS1 CAV2 OSGIN1 CHP1 ESYT1
CDC42EP2 AFF4 PLSCR4 DHRS3 FST APBB1IP MTHFD1L COL12A1 FSTL3 FRMD8P1 ACAA1 ARSJ NQO1 SORT1 IER3 PIM1 SIX1 VPS39 SRGN TXNRD1 TXNIP MST1L SERPING1 FGFRL1 ADM2
ASNS FIG4 SULF1 CSRP1 PRR14 MAMLD1 ALCAM HPR DHRS1 FHL1 ATG13 LDLR CPT1C PPP3CC PLAT RAB11FIP5 BTG2 BST1 G6PD GMPR RHBDF1 TPD52L1 GAMT EFEMP2 SLC17A5
ADM LARP4B FRMD8 HTRA1 PYGB CAP2 IGFBP4 PTX3 LIF PCK1 COL4A2 ABI3BP TNFRSF11B CNOT12 FOSL1 RPS6KA2 FMN2 PNPLA2 MGST1 RECK CAMKK2 CCN5 SEMA7A DAB2 MYADM
KCTD20 CDH13 NEXN SQOR HERPUD1 IRS2 CRAT ROR1 COL8A1 LAMC1 CRLF1 TLN1 NDN GADD45B TGFB1I1 TUBB3 ACO1 ESD TTC38 FAP CDHR5 CRIM1 PLIN1 KLF6 LIMS2
CCAR2 PALM CEBPD SERAC1 DDAH1 ITPR3 SLC4A1 NT5E STAT1 CEMIP CPA4 NNMT GREM1 WNT5A SLC6A9 AEN PRSS23 PAPPA LCN2 ECHDC2 VAT1 TPM4 UROS MFAP5 NPR3
PAFAH1B1 LHFPL6 GFPT2 RRAS2 LIMA1 IGFBP7 PTGES PGM1 LDAF1 AHSP CAMP ENC1 CAPNS1 TST SLC2A3 GAS6 MSRB3 CXCL12 NIPAL3 EXT1 GPR176 ITGA11 ITGA5 TBC1D2 AXL
CHI3L1 AOC1 FGF5 IGFBP3 ARNT2 GRAMD2B ATOH8 LRRC8D UBAP1 SORCS2 EGR1 SLC7A5 ACADVL CLCF1 TNFAIP3 LATS2 SH3BP4 PRRX2 TMEM43 FYCO1 SCRN1 CD59 COMP PPP1R14A ALDH1A3
PAWR C1R NME4 ADAMTS7 CDA FN1 TAGLN COMT S100A16 CHMP1B LTBP2 RUSC2 NFIX GDF15 SIRPA VAMP5 AOX1 FBN1 DECR2 AKR1C2 PDLIM7 ZFP36 KRT7 MGLL KDM5D
TNFRSF10A ZYX KAT2B MOXD1 BLTP2 ANPEP PTPRM SLC47A1 LPAR1 MAP1A CAPN1 FBXO30 GNPNAT1 FOSB P3H2 ACOX2 CNN1 MT1X ABCC3 FEZ1 CD151 MST1 UGCG STC2 GLS
SHISAL1 IGFBP6 ISLR LOXL3 ITGA3 CCN1 LRP1 ALDH1L2 LDB2 ERCC2 SMPD1 DUSP14 ZDHHC3 ASIC4 ELN TM4SF1 THY1 TNFRSF10C CDC42EP5 KRT33A PDGFRB KCTD10 LMCD1 STXBP5 ATP2B4
PLPP1 SERTAD1 MFAP4 POLD4 SQSTM1 TNFRSF12A SDC4 SLC14A1 RNF123 KCNK2 TCEAL5 DOCK5 MORC4 ATOSB ANXA11 GCNT1 DKK1 MFGE8 PDE7B CHPT1 FDXR NEK6 FLOT2 KRT14 CFB
CXXC5 OSMR UBA7 BDKRB1 SLC47A2 ZDHHC7 CCDC85B DEPP1 NDST1 RRAS FOXO4 COX7A1 HERC4 SLC25A37 AQP1 MT2A ACTA2 CAV1 MYO1C ADCY4 LEP IMPA2 PAPSS2 LEPR FOXC2
TNFRSF10D NIPAL2 AVPI1 SIDT2 GLRX MVP WNT5B CLDN11 EMP1 ENG CILP RDH5 GALNT5 CHST3 CNN2 TGFBR3 TNFAIP1 UBXN6 EFEMP1 STAT4 RGS4 G0S2 ANO10 ARID5B HPD
CRISPLD2 TPM2 PITRM1 DNALI1 TNFRSF10B NAGPA POLR2L ANGPTL4 ZHX3 SNX19 CTTN OPTN PNPLA6 RHOG VGLL3 SLC2A14 VTN KRT16 SERPINA3 CAVIN1 WASF3 RABGAP1 SPINT2 LRP10 SLC9D1
CRYAB DCBLD2 CES2 SPTBN1 CRIP2 SPTAN1 FBLN5 CCN2 NCOA7 HOXC8 CAT HP GPAM SLC44A2 BTBD2 PARVA PPP1R3C THBS2 FBLN1 AKR1C1 MYL9 CLEC3B TCEAL3 IL6 KLF1
IRX3 THBS1 BNIP3L PHF11 TAF15 MSRB1 MYH9 HAS1 ARHGAP1 FHL2 CCND1 IGFBP2 PSAT1 SUMF1 SELENOM ADD1 DDAH2 CDKN1A CAVIN3 BCL2L1 COTL1 PCYOX1 PBLD CDC42EP3 PNP
PDGFRA BNC2 NRBP2 HSPB6 SLC1A1 SPATA18 PIGB EPAS1 WDR1 FNBP1 SEL1L3 PPP1R15A PENK KRT19 AKR1C4 SCRG1 A4GALT RBP4 CD44 PAMR1 C1S DMTN BAG3 WARS1 DCAF11
GDF5 PPP3CB GREM2 CNTNAP1 STOM ADAMTS1 PODN SERPINE1 TRIB3 MLPH ADI1 IL17RA GCLM GGT5 CITED2 PHACTR2 ITGBL1 ASS1 PHLDA3 AKR1C3 NUDT18 LOX CYBRD1 PPDPF GNG12
TMEM47 RAB3B ANG C1RL FOXD1 CA12 EPHX1 KLF9 APOD ABCA8

Gene set: PMC4109777-1471-2350-15-80-S2.xlsx-Down-regulated genes-SYMBOL
Study: PMC4109777
